Organism: Danio rerio
Source: Gene Ontology annotations
Aspect: biological process
Evidence codes: IBA biological aspect of ancestor; ISS sequence or structural similarity

Genes annotated directly (3):
- btbd3a (BTB domain containing 3a): involved in, IBA
- pals1a (protein associated with LIN7 1, MAGUK p55 family member a): involved in, ISS
- btbd3b (BTB domain containing 3b): involved in, IBA

GO term: cerebral cortex development
The progression of the cerebral cortex over time from its initial formation until its mature state. The cerebral cortex is the outer layered region of the telencephalon.
Identifier: GO:0021987
Parent terms: is a animal gross anatomical part developmental process; part of pallium development
